# (+)-trans-H2-PAT

Organism: Homo sapiens
Source: Probes & Drugs

Targets (5):
- HRH1 (histamine receptor H1): antagonist; biochemical pActivity 7.95
- HRH3 (histamine receptor H3): cellular pActivity 8.7
- HTR2A (5-hydroxytryptamine receptor 2A): cellular pActivity 7.0
- HTR2B (5-hydroxytryptamine receptor 2B): cellular pActivity 7.03
- HTR2C (5-hydroxytryptamine receptor 2C): cellular pActivity 7.52
